Transcription factor: AKAP8 (A-kinase anchoring protein 8)
Species: Homo sapiens
Database: ChEA3 tissue library, pancreas
Content: genes co-expressed with the factor in samples of this tissue

Co-expressed genes (300):
MED26, BRD1, BRD4, PER2, AKAP8L, FBXW4P1, SRRT, ZXDC, STRN4, URGCP, AXIN1, KAT8, BRPF1, CHPF2, SETD1A, SNAPC4, AKAP17A, REXO1, ZNF335, CRTC2, CACTIN, ZNF316, PTBP2, AP3D1, KLC1,
FAM229A, RAF1, ELL, SFSWAP, DGCR8, CORO7, REV1, EWSR1, E4F1, USP36, SFPQ, ZNF746, NPLOC4, SAFB2, GMEB2, ZNF432, ZNF687, DUS1L, XAB2, FBRS, ZNF783, GATAD2A, DUS3L, ARIH2, HGS,
MAU2, TGFBRAP1, RP11-384K6.6, SETD1B, CLASRP, CSNK1G2, PER1, BICRA, AP5Z1, AC012358.4, ZNF598, TRIM11, ATG14, PKD1P6, BRF1, TSSK3, RASSF1, CRY2, ZGPAT, PPP6R2, MGRN1, RELB, ILF3, KMT2B, ZNF251,
FNBP4, ANKLE2, SLC25A25, ZNF326, TADA2B, RBM25, ATG4D, AC006978.6, PIGHP1, ZBTB43, SREK1, ZNF653, KLHDC4, FBXL14, PLEKHM1, ABHD17A, ZNF212, INPP5E, HUS1B, FHIP1B, ASCC2, DOT1L, WIZ, BAP1, MNT,
ZNF496, ZNF205, CDK13, SGSH, DDX51, ZNF207, LY6G5B, ADAT3, CCDC157, ZNF282, ZNF628, DEDD2, PRMT1P1, FZR1, H2AZP6, DCAF16, TNIP2, SH3GL1, SP2, ZACN, IRF2BP1, GET4, UBE2FP1, CHD2, LEMD2,
FUT5, SGSM2, ZNF513, ZNF276, PMS2P3, MAP3K3, RNF220, IGHMBP2, P2RY11, TIMM23B, DCAF15, DAGLA, NAA16, CEP170B, MAP2K7, SURF6, GGNBP2, TYK2, PGS1, ZNF865, TCERG1, USP42, NPIPA1, AP5B1, CAPN10,
AGAP6, DAPK3, SPATA2, ANKRD11, SDHAP1, DHX38, EDC4, ATP13A1, WDR37, FBXW5, LAT2, SETDB1, PPP1R13B, PARP6, DNAH1, ZNF266, AFG3L1P, BRD9, EP400P1, MIDEAS, UBXN6, TOM1, CCDC9, BCLAF1, ZNF707,
RNF126, RP11-291L22.9, CCAR1, TRMU, MAN2C1, EXOC3, MTATP6P1, TRMT61A, MROH1, ZSWIM4, PPP6R1, CTBP1, PIK3IP1, ATAD3B, DHX30, SELENOO, NXF1, RP11-437B10.1, MYO9B, PKD1P1, WASH6P, AC093838.4, AGAP4, RAB40C, TESK1,
PI4KAP2, CDC37, PP2D1, DGKQ, GLIS2, R3HDM4, BRAT1, SIRT6, PRKRIP1, SRSF11, ASIC3, ZNF440, NCLN, MED15, WDR81, CTDP1, NOD1, MAP1S, ING5, NBPF11, TSPYL2, CSRNP1, TMEM259, ZNF213, PPP1R12C,
SIRT7, SLC35E1P1, NR1D1, VPS37B, TLE3, CIC, TEPSIN, UCKL1, GAK, PICK1, CREBBP, ACTG1P3, RREB1, EHMT1, ZNF554, MIDN, FAAP100, TJAP1, QRICH2, ZMIZ2, FLYWCH1, POM121, GPN2, RALGDS, BOD1L1,
AC073657.1, WASH7P, SLC9A8, CAPN15, FHIP2B, ZNF142, PLEKHH3, UBALD1, TRMT1, GGA1, TMPRSS9, NDOR1, CHFR, GTF2F1, ARHGEF1, GTPBP1, RING1, RNF31, SPPL2B, RANBP3, TRAPPC14, LRRC14, KIFC3, DVL3, RP11-329J18.4,
ANKMY1, SLC25A16, SMPD4, FCSK, POLRMT, MT-ATP8, TUBGCP2, ZNF839, RP11-274B21.2, NKTR, WDR90, SF3A2, ERF, RP11-274B21.4, GTF2IRD2B, ANKS3, MTG2, NPIPB5, KLHL18, AGAP3, ZNF777, CHERP, WHAMM, FAM193A, HDAC10
